Organism: Schizosaccharomyces pombe
Source: PomBase single-locus phenotype annotations

Genes whose perturbation gives this phenotype (1):
- fur4 (plasma membrane uracil transmembrane transporter): fur4delta (deletion, Substance quantification) PMID:26536126

Phenotype: abolished uracil import
A cellular process phenotype observed in the vegetative growth phase of the life cycle in which the import of uracil into the cell does not occur.
Identifier: FYPO:0005174
Synonyms: abolished uracil import across plasma membrane; abolished uracil import during vegetative growth; abolished uracil import into cell; abolished uracil uptake; uracil import abolished
Parent terms: is a abnormal uracil import
